Organism: Homo sapiens
Source: miEAA, GO Annotations indirect mature

microRNAs (90):
- hsa-miR-1193
- hsa-miR-1197
- hsa-miR-122-5p
- hsa-miR-1247-3p
- hsa-miR-1290
- hsa-miR-1304-3p
- hsa-miR-1324
- hsa-miR-1343-5p
- hsa-miR-149-5p
- hsa-miR-15a-3p
- hsa-miR-16-5p
- hsa-miR-18a-3p
- hsa-miR-1913
- hsa-miR-193b-3p
- hsa-miR-1972
- hsa-miR-1976
- hsa-miR-2110
- hsa-miR-218-5p
- hsa-miR-2392
- hsa-miR-23a-5p
- hsa-miR-23b-5p
- hsa-miR-24-3p
- hsa-miR-2682-3p
- hsa-miR-29a-3p
- hsa-miR-29b-3p
- hsa-miR-29c-3p
- hsa-miR-302a-5p
- hsa-miR-3116
- hsa-miR-3135b
- hsa-miR-3150a-3p
- hsa-miR-3159
- hsa-miR-3160-3p
- hsa-miR-3175
- hsa-miR-3195
- hsa-miR-3197
- hsa-miR-324-3p
- hsa-miR-33a-5p
- hsa-miR-3652
- hsa-miR-378a-5p
- hsa-miR-3940-5p
- hsa-miR-4279
- hsa-miR-4284
- hsa-miR-4430
- hsa-miR-4485-5p
- hsa-miR-4507
- hsa-miR-450a-2-3p
- hsa-miR-4649-3p
- hsa-miR-4650-5p
- hsa-miR-4665-3p
- hsa-miR-4722-3p
- hsa-miR-4733-3p
- hsa-miR-4740-3p
- hsa-miR-4746-3p
- hsa-miR-4772-3p
- hsa-miR-504-3p
- hsa-miR-5093
- hsa-miR-5192
- hsa-miR-532-5p
- hsa-miR-543
- hsa-miR-635
- hsa-miR-651-5p
- hsa-miR-660-3p
- hsa-miR-661
- hsa-miR-6727-3p
- hsa-miR-6731-5p
- hsa-miR-6747-3p
- hsa-miR-6763-5p
- hsa-miR-6765-5p
- hsa-miR-6774-5p
- hsa-miR-6778-3p
- hsa-miR-6781-3p
- hsa-miR-6790-3p
- hsa-miR-6807-5p
- hsa-miR-6810-5p
- hsa-miR-6821-3p
- hsa-miR-6822-3p
- hsa-miR-6825-5p
- hsa-miR-6839-3p
- hsa-miR-6843-3p
- hsa-miR-6848-3p
- hsa-miR-6857-5p
- hsa-miR-6872-3p
- hsa-miR-6890-3p
- hsa-miR-7160-5p
- hsa-miR-744-5p
- hsa-miR-760
- hsa-miR-8057
- hsa-miR-8085
- hsa-miR-92a-1-5p
- hsa-miR-939-5p

microRNA set: membrane protein proteolysis involved in retrograde protein transport, ER to cytosol (GO:1904211)
